# alcohol-related birth defects

Organism: Rattus norvegicus
Source: Rat Genome Database disease ontology annotations
Evidence codes: ISO sequence orthology

A fetal alcohol spectrum disorder that results in damage to organs, bones, or muscles due to prenatal alcohol exposure.

Genes annotated directly (3):
- Ank3 (ankyrin 3): ISO PMID:29109170
- Arhgef10 (Rho guanine nucleotide exchange factor 10): ISO PMID:31372216
- Rps6ka1 (ribosomal protein S6 kinase A1): ISO PMID:29109170

Identifier: DOID:0050668
Synonyms: alcohol fetopathy; alcohol-related birth defect; ARBD
Parent terms: is a fetal alcohol spectrum disorder
